lymphoproliferative syndrome 1
Xenopus laevis, Alliance of Genome Resources disease annotations

A lymphoproliferative syndrome characterized by autosomal recessive inheritance, early childhood onset of Epstein-Barr virus-associated immune dysregulation typically manifesting as lymphoma, lymphomatoid granulomatosis, hemophagocytic lymphohistiocytosis, Hodgkin disease, and-or hypogammaglobulinemia and that has material basis in homozygous mutation in the ITK gene on chromosome 5q32.

Identifier: DOID:0060707
Synonyms: EBV-associated lymphoproliferative syndrome, autosomal 1; ITK-RELATED DISORDER; LPFS1
Parent terms: is a autosomal recessive disease; is a lymphoproliferative syndrome
Evidence codes: IEA electronic annotation

Associated genes (1):
- itk.L (IL2-inducible T cell kinase L homeolog): implicated via orthology, IEA based on ITK (Hsa)
